# Thrombocytopenia-absent radius syndrome ORPHA:3320

Organism: Homo sapiens
Source: Enrichr library Orphanet Augmented 2021
Set type: genes associated with a disease
Resource: http://www.orphadata.org/

Genes (101):
SNRPB2, ERH, RSL1D1, MRPL51, COIL, PTMA, PSMC1, UTP11, PSMA7, RTRAF, CCT8, SNRPE, SNRPD1, COPS3, RAN, MRPL9, ENY2, SUPT16H, MRPS21, SNRPC, DCAF13, SNRPD3, SNRPG, PPIA, ANP32E,
POLE3, RAE1, MIS18A, VBP1, UBE2N, PRPF38A, HMGN1, TOMM22, SF3A3, CBX3, NOP58, SNRPF, TRMT112, TRMT10C, MRPS7, BCAS2, RPL35A, GTPBP4, PRPF4, TSN, BUB3, RPL15, SMARCE1, NIFK, METAP2,
MRPL47, NCBP2, TFAM, NHP2, UBE2V2, YTHDF2, DENR, TIMCC, H2AZ1, MRPS23, SRSF7, RBBP7, SET, SSBP1, PSMD11, DRG1, RBMX, RPS23, C11orf58, HNRNPK, PA2G4, NOL11, RBM8A, PPM1G, HNRNPR,
TMA7, NGDN, HMGN2, TOMM5, PSMA2, RPS27A, SUMO2, SRSF3, BRIX1, PSMD4, LSM3, BTF3, VPS72, SNRPD2, CACYBP, YEATS4, HNRNPC, TBCA, PTGES3, CLNS1A, KARS1, LSM5, PSMA4, ILF2, RHNO1,
SARNP
